endocytosis (GO:0006897)
Caenorhabditis elegans, WormEnrichr library GO Biological Process AutoRIF Predicted zscore

Set type: genes predicted for the term from their co-expression with genes already linked to it

Genes (200):
abts-3 adm-2 aex-3 apa-2 arcp-1 atgp-1 B0198.3 bam-2 bug-1 C14A4.12 C24A8.6 C29H12.6 camt-1 cdka-1 cfi-1 ckr-2 clp-4 cmk-1 cpna-5 ctbp-1 daf-1 daf-19 daf-3 daf-4 daf-5
ddr-2 dep-1 dgk-1 DH11.5 dip-2 dkf-2 dmsr-8 dop-5 dpy-23 egl-10 egl-30 egl-44 exc-5 exc-7 F10E7.9 F21D12.3 F25F8.1 F26F12.3 F28C1.3 F28E10.1 F32B5.7 F40B5.2 F53C3.5 F54C8.6 F54E4.3
fbxl-1 fmil-1 frm-3 frm-7 gbb-1 gfrl-1 gid-2 glc-3 gogo-1 gpa-7 gpb-1 gpcp-1 grk-1 H10E21.5 hda-4 hif-1 ilcr-1 inx-10 ist-1 jac-1 jip-1 jnk-1 K02A6.3 K05F1.6 K09F5.6
K10C3.4 kcnl-1 kin-29 klc-2 ldb-1 let-526 lgc-39 lin-14 lin-17 lin-59 M02E1.1 M03C11.1 madd-2 magi-1 mapk-15 marc-5 mef-2 mfsd-6 mig-38 mig-39 miz-1 mnk-1 mpz-1 myrf-2 ndrr-2
nep-11 nep-26 nhl-3 nhr-1 nhr-138 nhr-20 nhr-3 nhr-4 nhr-49 nhr-88 nhx-4 nlp-14 nlr-1 nrx-1 olrn-1 par-1 pde-1 pde-3 pde-4 pdfr-1 pkc-1 plc-1 plx-2 pmk-3 pry-1
ptl-1 ptp-1 ptp-3 qui-1 R04E5.8 R05G6.10 rbf-1 rgs-1 rgs-6 rig-1 rig-3 rpi-2 rpm-1 scd-1 seb-3 sem-4 sipa-1 slo-1 sma-9 smp-1 snf-1 snx-27 soc-2 spc-1 sup-37
svh-5 syd-1 syg-1 syx-2 T12A7.2 T28B11.1 T28D6.4 tax-6 toca-1 toe-4 tol-1 tpa-1 trk-1 ttx-1 ttyh-1 tub-2 twk-2 unc-10 unc-103 unc-108 unc-14 unc-16 unc-18 unc-2 unc-26
unc-33 unc-36 unc-44 unc-51 unc-53 unc-7 unc-73 unc-79 unc-9 unc-94 vab-3 vhp-1 W03G11.4 wdfy-3 Y43F8C.3 Y54G2A.26 Y64G10A.7 Y9C2UA.1 zag-1 ZC443.3 ZC443.4 zfh-2 zfp-1 ZK287.1 zoo-1
